Organism: Sus scrofa
Source: Gene Ontology annotations
Aspect: molecular function
Evidence codes: IBA biological aspect of ancestor; IEA electronic annotation

Genes annotated directly (1):
- TGS1: enables, IBA; IEA

GO term: RNA cap trimethylguanosine synthase activity
Catalysis of two successive methyl transfer reactions from AdoMet to the N-2 atom of guanosine, thereby converting 7-methylguanosine in an RNA cap to 2,2,7 trimethylguanosine.
Identifier: GO:0071164
Synonyms: cap hypermethylase activity; RNA trimethylguanosine synthase activity
Parent terms: is a RNA methyltransferase activity; is a S-adenosylmethionine-dependent methyltransferase activity
